# CP-671305

Organism: Homo sapiens
Source: Probes & Drugs

Targets (4):
- PDE4A (phosphodiesterase 4A): biochemical pActivity 6.51
- PDE4B (phosphodiesterase 4B): biochemical pActivity 6.54
- PDE4C (phosphodiesterase 4C): biochemical pActivity 5.41
- PDE4D (phosphodiesterase 4D): biochemical pActivity 7.98
